Set: Mouse Motor Cortex-subclass-Vip+ GABAergic Neuron
Species: Mus musculus
Database: Enrichr library Azimuth 2023
Set type: marker genes of a cell type
Resource: https://azimuth.hubmapconsortium.org/

Genes (9):
Adarb2, Cacna1a, Cntn4, Crh, Igf1, Limch1, Sdk1, Synpr, Tac2
